TBX5 (T-box transcription factor 5) (part 1 of 2)
Homo sapiens, GTRD 20.06

Method: at least one ChIP-seq meta-cluster of the factor in the promoter, -1000 to +100 bp from the transcription start site

Bound genes (5994):
A2M-AS1, AAAS, AAMP, AAR2, AARS2, AARSD1, ABCA7, ABCA8, ABCB8, ABCC3, ABCD3, ABCD4, ABCF2, ABCG1, ABHD12, ABHD16A, ABHD17B, ABHD2, ABHD4, ABI1, ABI2, ABL2, ABLIM1, ABLIM2, ABR,
ABT1, AC000058.1, AC000403.1, AC001226.1, AC002310.4, AC002347.1, AC004233.2, AC004691.1, AC004702.1, AC004771.3, AC004803.1, AC004817.2, AC004839.2, AC004854.2, AC004870.4, AC005180.1, AC005180.2, AC005229.4, AC005261.2, AC005262.2, AC005523.1, AC005785.1, AC005837.4, AC005841.1, AC005908.2,
AC005972.1, AC005972.3, AC006157.1, AC006205.1, AC006238.1, AC006483.2, AC006511.4, AC006566.1, AC007029.1, AC007347.1, AC007496.2, AC007563.2, AC007570.1, AC007663.3, AC007834.1, AC007881.3, AC008103.1, AC008115.1, AC008125.1, AC008250.1, AC008494.3, AC008641.1, AC008676.1, AC008686.1, AC008750.5,
AC008897.2, AC009133.4, AC009163.6, AC009163.7, AC009812.1, AC009955.2, AC009961.1, AC009965.1, AC010205.1, AC010223.1, AC010319.3, AC010327.5, AC010504.1, AC010729.2, AC010907.2, AC010997.3, AC011445.2, AC011462.2, AC011468.5, AC011498.1, AC011595.1, AC011700.1, AC011731.1, AC011815.1, AC011840.2,
AC012307.1, AC012313.9, AC012560.1, AC013401.1, AC013565.3, AC015726.1, AC015795.1, AC016700.3, AC016738.1, AC017048.2, AC017116.1, AC018553.2, AC019118.2, AC020558.2, AC020651.1, AC020658.2, AC020658.5, AC020765.2, AC020891.2, AC020910.5, AC020922.4, AC020978.4, AC021016.3, AC021506.1, AC022098.4,
AC022146.2, AC022364.1, AC022400.4, AC022784.6, AC023115.1, AC024610.2, AC025280.1, AC026470.2, AC027279.2, AC027644.3, AC034102.3, AC034187.1, AC039056.2, AC040904.1, AC044849.1, AC046130.2, AC048341.2, AC051619.8, AC053503.5, AC064801.1, AC064852.1, AC068205.2, AC068295.1, AC068473.5, AC068724.1,
AC069234.1, AC073263.2, AC073321.1, AC074044.1, AC074050.2, AC078909.1, AC078909.2, AC078929.1, AC079305.1, AC079313.2, AC080013.5, AC083880.1, AC084018.2, AC087292.1, AC087388.1, AC087501.2, AC087623.1, AC087752.3, AC087893.2, AC090506.1, AC090617.1, AC090844.2, AC091043.1, AC091271.1, AC091588.1,
AC091917.1, AC092142.2, AC092171.4, AC092611.2, AC092611.3, AC092803.1, AC093249.2, AC093503.1, AC093627.7, AC093734.1, AC095057.2, AC096649.1, AC096920.1, AC097381.2, AC097639.1, AC099509.2, AC100793.2, AC104116.1, AC104472.1, AC104623.1, AC104662.2, AC106028.2, AC108449.3, AC108463.2, AC108693.2,
AC110716.1, AC110769.2, AC112236.2, AC112484.1, AC114488.3, AC114956.1, AC116913.1, AC117394.2, AC117944.1, AC120498.9, AC123595.2, AC123905.1, AC124067.1, AC125494.1, AC125603.1, AC127002.2, AC130343.2, AC131254.2, AC133106.1, AC133550.3, AC134043.2, AC134349.1, AC134682.1, AC135048.3, AC135178.4,
AC138058.1, AC139149.1, AC139530.3, AC145207.1, AC145285.3, AC145423.2, AC145423.3, AC242426.2, AC242426.3, AC243585.2, ACACA, ACACB, ACAD11, ACAD8, ACADSB, ACADVL, ACAP2, ACAP3, ACBD5, ACE2, ACER3, ACIN1, ACLY, ACO2, ACOT11,
ACOT8, ACOX1, ACOX3, ACP2, ACSS2, ACTB, ACTBL2, ACTC1, ACTG1, ACTN2, ACTN4, ACTR1A, ACTR3, ACTR3B, ACVR2A, ACYP2, ADAM11, ADAMTS1, ADAMTS10, ADAMTS18, ADAMTS3, ADAMTS7P3, ADAMTSL3, ADAT2, ADCY6-DT,
ADCY7, ADD1, ADD3, ADD3-AS1, ADGRB3, ADGRD1, ADGRF3, ADGRF5, ADGRG3, ADGRL1, ADGRL1-AS1, ADH5, ADK, ADNP, ADO, ADPGK, ADPRHL1, ADSS2, AEBP1, AF111167.1, AF213884.3, AFDN, AFG1L, AFG3L2, AGAP3,
AGFG2, AGGF1, AGK, AGK-DT, AHCTF1, AHCY, AHCYL2, AHDC1, AHI1, AHNAK, AHSA1, AIDA, AIFM1, AIG1, AIMP1, AIRIM, AJ009632.2, AJUBA, AK3, AK4, AK5, AKAP11, AKAP2, AKAP3, AKAP6,
AKAP8, AKAP8L, AKIRIN2, AKNA, AKR1C3, AKR1E2, AKT1, AKT1S1, AKT2, AL008635.1, AL020994.1, AL020996.1, AL021878.2, AL022313.2, AL031275.1, AL031651.1, AL031665.2, AL031710.2, AL031733.2, AL033384.2, AL034428.1, AL049648.1, AL049651.2, AL109614.1, AL118558.3,
AL121760.1, AL121772.2, AL121944.1, AL121992.2, AL133457.1, AL133481.1, AL133551.1, AL135818.2, AL135905.1, AL136301.1, AL136501.1, AL136982.2, AL137027.1, AL137246.2, AL137802.2, AL137856.1, AL138731.1, AL138966.2, AL139383.1, AL157373.2, AL157392.3, AL157413.1, AL161937.1, AL162497.1, AL162713.1,
AL352977.1, AL352977.2, AL353699.1, AL353708.1, AL353708.3, AL353803.4, AL355075.3, AL355076.2, AL355303.1, AL356441.1, AL357078.1, AL357314.1, AL359258.2, AL359397.2, AL359711.2, AL360012.1, AL360268.1, AL365356.4, AL392089.1, AL441943.2, AL442638.1, AL445309.1, AL445471.2, AL449423.1, AL451085.1,
AL512506.1, AL512604.3, AL512649.2, AL590714.1, AL591222.1, AL606537.1, AL627171.1, AL645608.1, AL645941.1, AL662844.4, AL691403.2, AL731577.1, AL731577.2, AL732323.1, AL807752.2, AL928654.2, ALCAM, ALDH1A2, ALDH2, ALDH3A2, ALDH6A1, ALDOA, ALG10, ALG13, ALG1L2,
ALG8, ALG9, ALPK2, ALPK2-AS1, ALPL, ALYREF, AMFR, AMN1, AMN1-AS1, AMZ1, AMZ2P1, ANAPC13, ANAPC7, ANGEL1, ANK2, ANKDD1B, ANKEF1, ANKH, ANKHD1, ANKHD1-DT, ANKHD1-EIF4EBP3, ANKRA2, ANKRD1, ANKRD11, ANKRD11-AS2,
ANKRD12, ANKRD17, ANKRD17-DT, ANKRD18B, ANKRD20A5P, ANKRD23, ANKRD24, ANKRD37, ANKRD39, ANKRD40, ANKRD42, ANKRD42-DT, ANKRD46, ANKRD6, ANKRD63, ANKUB1, ANKZF1, ANO3, ANO8, ANP32A, ANP32E, ANTKMT, ANTXR2, ANXA11, ANXA2R,
ANXA6, AOPEP, AP000692.2, AP000769.2, AP000785.1, AP000864.1, AP000892.1, AP000897.1, AP000936.1, AP001062.2, AP001107.5, AP001160.3, AP001178.2, AP001198.2, AP001412.1, AP001437.1, AP001469.1, AP001775.2, AP001922.2, AP002802.1, AP003472.2, AP003680.1, AP004609.1, AP005131.3, AP005202.1,
AP005329.3, AP005432.1, AP006621.1, AP006623.1, AP1G1, AP1M1, AP2A1, AP2M1, AP2S1, AP3D1, AP3M1, AP4E1, AP4M1, AP4S1, AP5M1, AP5S1, APBA2, APBA3, APELA, API5, APLF, APOBEC2, APOBEC4, APOLD1, APOM,
APOO, APTR, APTX, AQP1, AQP7, ARAP1, ARAP1-AS2, AREL1, ARF1, ARF3, ARG2, ARGLU1, ARHGAP1, ARHGAP11A, ARHGAP12, ARHGAP19, ARHGAP19-SLIT1, ARHGAP21, ARHGAP23, ARHGAP24, ARHGAP26, ARHGAP28, ARHGAP29, ARHGAP31, ARHGAP5,
ARHGDIA, ARHGDIB, ARHGEF1, ARHGEF26-AS1, ARHGEF28, ARHGEF3, ARHGEF7, ARHGEF9, ARID1A, ARID1B, ARID3A, ARIH1, ARIH2OS, ARK2C, ARL1, ARL14EP, ARL16, ARL3, ARL4A, ARL5B, ARL6IP6, ARMC12, ARMC2, ARMC5, ARMC6,
ARMC9, ARMCX3, ARMCX4, ARMH2, ARMH3, ARMH4, ARPC2, ARPC5L, ARPP21, ARRB1, ARRB2, ARRDC2, ARRDC3, ARRDC3-AS1, ARRDC4, ARSJ, ARV1, ARVCF, ASAH1, ASAP1, ASAP2, ASB11, ASB15, ASB18, ASB2,
ASB7, ASB8, ASF1A, ASF1B, ASH2L, ASIC4, ASPDH, ASPH, ASPN, ASTILCS, ASTN2, ASXL1, ASXL2, ATAD1, ATAD2, ATF3, ATF4, ATF5, ATF6-DT, ATF7IP, ATG101, ATG13, ATG14, ATG16L1, ATG3,
ATG4B, ATG4C, ATG4D, ATG7, ATG9A, ATG9B, ATL1, ATL2, ATN1, ATOH8, ATOSA, ATOSB, ATP11A, ATP13A1, ATP13A4, ATP1A1, ATP1B1, ATP1B3, ATP2A2, ATP2B1, ATP2B4, ATP2C1, ATP4A, ATP5F1A, ATP5F1B,
ATP5MC1, ATP5MFP1, ATP5MK, ATP5PB, ATP5PF, ATP5PO, ATP6V0A1, ATP6V0D1, ATP6V0D1-DT, ATP6V0E1, ATP6V1A, ATP6V1B1, ATP6V1E2, ATP8B1-AS1, ATP8B2, ATPAF2, ATR, ATRX, ATXN2L, ATXN7, ATXN7L3B, AURKA, AURKAIP1, AUTS2, AVIL,
AZGP1P2, AZI2, B3GALT6, B3GNT8, B4GALT1-AS1, B4GALT3, B4GALT4, B4GALT5, B4GALT6, BACC1, BAG3, BAG4, BAG5, BAHCC1, BAK1, BANCR, BANP, BAP1, BAZ1A-AS1, BAZ2B, BAZ2B-AS1, BBIP1, BBIP1P1, BBOX1, BBOX1-AS1,
BBS1, BBS12, BBS2, BBS5, BBX, BCAN-AS2, BCAP29, BCAR1, BCAR3, BCAS3, BCDIN3D-AS1, BCKDK, BCL11A, BCL11B, BCL2, BCL2L1, BCL2L11, BCL3, BCL6, BCLAF1, BCO2, BCS1L, BEST1, BEX1, BHLHE40,
BHLHE40-AS1, BICD1, BICD1-AS1, BICRA, BICRA-AS2, BIRC5, BKGD, BLOC1S1, BLOC1S2, BLOC1S5, BLOC1S5-TXNDC5, BLTP3B-DT, BLVRB, BMAL1, BMF, BMP2K, BMPR1A, BMS1P4, BMS1P4-AGAP5, BNC2, BNIP2, BNIP3P8, BNIPL, BOD1, BOD1L1,
BOLA1, BOLL, BOP1, BORCS7, BRCA1, BRD1, BRD2, BRD3, BRD9P2, BRF2, BRI3, BRI3BP, BRINP2, BRMS1, BROX, BRPF1, BRPF3, BRWD3, BSDC1, BTBD10, BTBD3, BTBD7, BTD, BTG1, BTG2-DT,
BTRC, BUB1, BUB1B, BUB3, BUD13, BUD13-DT, BUD31, BX284668.6, BX322557.1, BX323046.1, BYSL, BZW2, C10orf53, C10orf71, C10orf95-AS1, C11orf58, C11orf65, C11orf68, C12orf57, C12orf60, C14orf180, C14orf93, C15orf40, C15orf61, C16orf46,
C17orf100, C17orf75, C18orf54, C19orf38, C19orf44, C19orf47, C19orf48P, C19orf53, C19orf81, C1GALT1, C1GALT1C1, C1orf105, C1orf159, C1orf174, C1orf198, C1orf35, C1orf50, C1QTNF1-AS1, C1QTNF3, C1QTNF4, C1RL-AS1, C21orf91, C2CD5, C3orf49, C4orf46,
C4orf51, C5orf58, C6orf52, C6orf89, C8orf44, C8orf82, C9orf163, C9orf43, C9orf72, C9orf85, CA1, CA13, CA2, CA3, CA5BP1, CAB39L, CABIN1, CABLES1, CACNA2D1, CACNB2, CACTIN, CACUL1, CADM1, CALCOCO1, CALCOCO2,
CALCRL, CALM2, CALM3, CALR, CALR3, CAMK1G, CAMK2A, CAMKMT, CAMTA1, CAMTA2, CAND1, CANX, CAP1, CAPN10, CAPN15, CAPRIN1, CAPS2, CARD19, CARTPT, CASC11, CASC18, CASC3, CASKIN2, CASP9, CAT,
CATSPERG, CAV1, CAVIN2, CBFA2T2, CBLL1, CBLL1-AS1, CBX1, CBX3, CBX4, CBY1, CC2D2B, CCAR2, CCDC106, CCDC112, CCDC117, CCDC12, CCDC124, CCDC13, CCDC138, CCDC141, CCDC146, CCDC150, CCDC163, CCDC174, CCDC18,
CCDC183, CCDC196, CCDC198, CCDC25, CCDC27, CCDC28B, CCDC30, CCDC34, CCDC43, CCDC59, CCDC6, CCDC77, CCDC85B, CCDC85C, CCDC9, CCDC90B, CCDC91, CCDC92, CCDC9B, CCL3-AS1, CCN1, CCN2, CCNB1, CCNC, CCND2,
CCND2-AS1, CCND3, CCNDBP1, CCNG1, CCNI, CCNL1, CCNL2, CCPG1, CCSAP, CCT2, CD101-AS1, CD151, CD164, CD244, CD2BP2, CD36, CD81, CD82, CDADC1, CDC123, CDC14B, CDC23, CDC25C, CDC37L1, CDC42,
CDC42BPA, CDC42EP3, CDC42EP5, CDC42SE1, CDC45, CDC73, CDCA2, CDCA3, CDCA5, CDCA8, CDH2, CDH22, CDH26, CDH3-AS1, CDHR3, CDIP1, CDIPT, CDIPTOSP, CDK12, CDK2, CDK5, CDK5RAP2, CDK5RAP3, CDK6, CDK6-AS1,
CDK8, CDK9, CDKL2, CDKL3, CDKN1C, CDKN2A, CDKN2AIP, CDKN2B, CDKN2B-AS1, CDKN2C, CDRT4, CDS1, CDS2, CDV3, CDYL, CDYL-AS1, CEBPG, CEBPZ, CECR2, CEL, CELF1, CELF2, CELF2-AS2, CELF3, CELSR1,
CELSR3, CEMIP2, CENPC, CENPL, CENPN, CENPO, CENPP, CENPS, CENPS-CORT, CENPT, CENPU, CEP112, CEP128, CEP152, CEP162, CEP164, CEP192, CEP290, CEP295, CEP350, CEP44, CEP55, CEP57L1, CEP63, CEP78,
CEP89, CEP95, CERS5, CERS6, CETP, CFAP119, CFAP184, CFAP184-OT1, CFAP20, CFAP206, CFAP210, CFAP251, CFAP410, CFAP418, CFAP54, CFAP61, CFAP69, CFAP96, CFAP99, CFDP1, CFL1, CFL1P8, CFLAR, CFTR, CHAF1A,
CHAMP1, CHCHD2, CHCHD3, CHCHD4, CHCHD6, CHCT1, CHD1, CHD2, CHD3, CHD4, CHD7, CHD8, CHD9, CHDH, CHEK1, CHEK2, CHFR, CHIC2, CHKA, CHKB, CHKB-CPT1B, CHML, CHMP1B, CHMP2A, CHMP4B,
CHMP4C, CHMP5, CHMP7, CHP1, CHPF, CHPT1, CHRM1, CHST7, CHSY1, CHUK, CIAO1, CIAO3, CIAPIN1, CIBAR1, CIC, CIMIP2A, CIMIP5, CINP, CIPC, CIRBP, CIRSR, CISD1, CKMT2, CKS2, CLASP1,
CLASP2, CLASRP, CLCN6, CLCN7, CLCNKA, CLDN6, CLDND1, CLDND1-AS1, CLEC16A, CLGN, CLIC4, CLIC5, CLINT1, CLIP1, CLIP4, CLK1, CLK2, CLMP, CLN3, CLN5, CLN8, CLN8-AS1, CLNS1A, CLP1, CLPB,
CLTA, CLTB, CLTC, CLUHP3, CLVS2, CLYBL, CMAHP, CMIP, CMTM3, CMTM7, CMTR2, CNBD2, CNEP1R1, CNGA4, CNIH2, CNIH4, CNN2, CNN3, CNNM3, CNOT10, CNOT11, CNOT2, CNOT3, CNOT6, CNOT6L,
CNP, CNPPD1, CNPY2, CNPY4, CNTD1, CNTN1, CNTN5, COA1, COA4, COA5, COA7, COA8, COG2, COG3, COG4, COG5, COIL, COL14A1, COL17A1, COL18A1-AS2, COL28A1, COL4A2, COL6A4P1, COLQ, COMMD5,
COPA, COPB1, COPB2, COPB2-DT, COPE, COPS2, COPS3, COPS5, COPS7B, COQ10A, COQ2, COQ8B, COQ9, CORIN-AS1, CORO1B, CORO1C, COX10, COX10-DT, COX15, COX16, COX18, COX20, COX4I1, COX5A, COX6B1,
COX6C, COX6CP15, COX7A1, COX7C, COXFA4, CPAP, CPE, CPEB2, CPEB2-DT, CPEB4, CPNE3, CPNE4, CPOX, CPT1A, CPT1B, CPTP, CRACR2A, CRADD, CRB1, CREB1, CREB3, CREB3L2-AS1, CREB5, CREBBP, CREBL2,
CREBRF, CREBZF, CRELD1, CREM, CRIP1, CRIP2, CRIPTO, CRK, CRLF3, CRNKL1, CROCCP2, CROCCP3, CRPPA, CRTAP, CRTC2, CRY2, CRYAB, CRYZL1, CSK, CSMD1, CSNK1A1, CSNK2A1, CSNK2B, CSPP1, CSRP1,
CSTF1, CSTF2T, CT70, CTB-30L5.1, CTBP2, CTCF, CTDP1, CTDSP1, CTDSP2, CTNNA1, CTNNA1-AS1, CTNNA2, CTNNAL1, CTNS, CTPS2, CTSA, CTSB, CTU2, CUEDC2, CUL1, CUL4A, CUL4B, CUL5, CUTC, CWC22,
CWC25, CWF19L1, CXCL13, CXCR2, CXorf58, CXXC1, CYB561A3, CYB561D2, CYB5B, CYB5D1, CYB5R1, CYB5R3, CYB5R4, CYFIP1, CYFIP2, CYP1B1-AS1, CYP27A1, CYP2R1, CYP2U1, CYP51A1, CYP51A1-AS1, CYRIB, CYTH2, D2HGDH, DAAM1,
DAB1, DACT3-AS1, DAD1, DAG1, DALRD3, DANT2, DAP, DAP-DT, DAP3, DAPK3, DAZAP1, DAZAP2, DAZL, DBF4, DBNDD2, DBNL, DBP, DBR1, DCAF17, DCAF6, DCAF8-DT, DCAKD, DCBLD2, DCLK2, DCP1A,
DCPH1, DCTD, DCTN6, DCUN1D3, DCUN1D5, DCXR, DCXR-DT, DDA1, DDHD2, DDIAS, DDIT3, DDIT4, DDIT4L-AS1, DDR1, DDX1, DDX10, DDX17, DDX19A-DT, DDX19B, DDX23, DDX25, DDX39A, DDX3X, DDX3Y, DDX46,
DDX47, DDX49, DDX5, DDX50, DDX54, DDX55, DDX56, DDX59, DEDD2, DEMA1, DENND1B, DENND1C, DENND4A, DENND4B, DENND5A, DENND5B, DENR, DEPDC7, DEPP1, DERL1, DERL2, DERL3, DES, DESI2, DFFA,
DGAT2, DGAT2-DT, DGCR6L, DGKA, DGKI, DGKZ, DHDDS, DHFR, DHFR2, DHRS11, DHRS3, DHX15, DHX16, DHX33, DHX38, DHX40, DHX8, DIABLO, DIAPH3, DICER1, DICER1-AS1, DIDO1, DIP2A, DIPK2A, DIRC3,
DIS3L, DISC1, DISC1-IT1, DKFZP434A062, DKK3, DLAT, DLD, DLEU2, DLG1, DLG1-AS1, DLG2, DLG4, DLG5, DMAP1, DMD, DMPK, DMXL1, DNAAF3, DNAAF4, DNAAF4-CCPG1, DNAH10, DNAH7, DNAH9, DNAJA4, DNAJA4-DT,
DNAJB12, DNAJB14, DNAJB2, DNAJB4, DNAJB5, DNAJB5-DT, DNAJB5P1, DNAJB6, DNAJB9, DNAJC17, DNAJC18, DNAJC19, DNAJC2, DNAJC25, DNAJC25-GNG10, DNAJC27, DNAJC27-AS1, DNAJC28, DNAJC7, DNAJC9-AS1, DNM1L, DNM2, DNMBP, DNMT3A, DNPEP,
DNTTIP1, DNTTIP2, DOCK5, DOLK, DPAGT1, DPEP1, DPF3, DPH2, DPH3, DPH5, DPH5-DT, DPH7, DPM1, DPP3, DPP9, DPY19L1, DPY19L2P2, DPY19L4, DPYSL3, DR1, DRAP1, DRC1, DRC12, DRC3, DRC8,
DRC9, DSCC1, DSCR9, DSE, DSN1, DST, DSTN, DSTYK, DTD1, DTD2, DTNA, DTWD1, DUS3L, DUS4L, DUSP10, DUSP16, DUSP3, DUSP5, DUSP6, DUSP7, DUT, DVL2, DXO, DYNC1I2, DYNC1LI1,
DYNC2I1, DYNC2I2, DYNLL1, DYNLT1, DYRK1A, DYRK1B, DYRK2, DYRK3, DYRK3-AS1, E2F4, E2F5, E2F6, EAPP, EARS2, EBLN3P, ECH1, EDC3, EDEM3, EED, EEF1A1, EEF1A1P23, EEF1D, EEF2, EFCAB5, EFEMP2,
EFHB, EFHC1, EFL1, EFNA4, EFNA4-EFNA3, EFNA5, EFNB3, EFR3B, EGF, EGLN2, EGR2, EHBP1, EHD4-AS1, EHMT1, EHMT2, EIF1AY, EIF1B, EIF2AK3-DT, EIF2AP4, EIF2B1, EIF2B2, EIF2B3, EIF2B4, EIF2D, EIF2S3,
EIF3B, EIF3D, EIF3J-DT, EIF3K, EIF3M, EIF4A1, EIF4A2, EIF4A3, EIF4ENIF1, EIF4G1, EIF4G2, EIF5, EIF5A, EIF5B, ELAC1, ELF1, ELF2, ELK4, ELMO1, ELMOD3, ELOA, ELOB, ELOC, ELP1, ELP2,
EMC7, EMC8, EML1, EML6, ENAM, ENDOU, ENDOV, ENO3, ENOPH1, ENPP3, ENPP6, ENSG00000004866, ENSG00000100101, ENSG00000105694, ENSG00000105889, ENSG00000111850, ENSG00000116957, ENSG00000120709, ENSG00000122043, ENSG00000124593, ENSG00000131982, ENSG00000139323, ENSG00000140650, ENSG00000144785, ENSG00000145391,
ENSG00000151067, ENSG00000158169, ENSG00000163156, ENSG00000166272, ENSG00000170919, ENSG00000175779, ENSG00000177337, ENSG00000177738, ENSG00000178636, ENSG00000180385, ENSG00000181222, ENSG00000182621, ENSG00000184068, ENSG00000184220, ENSG00000186184, ENSG00000186301, ENSG00000188459, ENSG00000196295, ENSG00000196826, ENSG00000197912, ENSG00000197943, ENSG00000198106, ENSG00000200084, ENSG00000203321, ENSG00000203497,
ENSG00000203546, ENSG00000203804, ENSG00000204860, ENSG00000205622, ENSG00000205971, ENSG00000206417, ENSG00000206828, ENSG00000212978, ENSG00000213045, ENSG00000213160, ENSG00000213204, ENSG00000213981, ENSG00000214121, ENSG00000214439, ENSG00000214900, ENSG00000215067, ENSG00000215154, ENSG00000215409, ENSG00000216775, ENSG00000217566, ENSG00000218018, ENSG00000218261, ENSG00000220614, ENSG00000221514, ENSG00000223401,
ENSG00000223546, ENSG00000223725, ENSG00000223745, ENSG00000223935, ENSG00000224032, ENSG00000224207, ENSG00000224358, ENSG00000224410, ENSG00000224467, ENSG00000224505, ENSG00000224647, ENSG00000224786, ENSG00000224858, ENSG00000225039, ENSG00000225046, ENSG00000225762, ENSG00000226133, ENSG00000226200, ENSG00000226419, ENSG00000226944, ENSG00000226968, ENSG00000226987, ENSG00000227028, ENSG00000227227, ENSG00000227492,
ENSG00000227540, ENSG00000227573, ENSG00000227589, ENSG00000227671, ENSG00000227946, ENSG00000227959, ENSG00000228242, ENSG00000228265, ENSG00000228274, ENSG00000228323, ENSG00000228350, ENSG00000228393, ENSG00000228485, ENSG00000228543, ENSG00000228624, ENSG00000228638, ENSG00000228709, ENSG00000228791, ENSG00000228903, ENSG00000229167, ENSG00000229386, ENSG00000229388, ENSG00000229400, ENSG00000229582, ENSG00000229747,
ENSG00000229754, ENSG00000229766, ENSG00000229970, ENSG00000230140, ENSG00000230310, ENSG00000230457, ENSG00000230492, ENSG00000230530, ENSG00000230570, ENSG00000230630, ENSG00000230658, ENSG00000230865, ENSG00000230910, ENSG00000231154, ENSG00000231170, ENSG00000231441, ENSG00000231881, ENSG00000232098, ENSG00000232104, ENSG00000232212, ENSG00000232554, ENSG00000232855, ENSG00000233047, ENSG00000233081, ENSG00000233367,
ENSG00000233396, ENSG00000233547, ENSG00000233672, ENSG00000233674, ENSG00000233695, ENSG00000233797, ENSG00000233829, ENSG00000233951, ENSG00000234076, ENSG00000234117, ENSG00000234350, ENSG00000234509, ENSG00000234685, ENSG00000234692, ENSG00000235035, ENSG00000235121, ENSG00000235280, ENSG00000235501, ENSG00000235790, ENSG00000235848, ENSG00000235930, ENSG00000236153, ENSG00000236200, ENSG00000236208, ENSG00000236229,
ENSG00000236439, ENSG00000236617, ENSG00000236658, ENSG00000236714, ENSG00000237054, ENSG00000237298, ENSG00000237373, ENSG00000237402, ENSG00000237854, ENSG00000237945, ENSG00000237947, ENSG00000238045, ENSG00000239351, ENSG00000239523, ENSG00000239969, ENSG00000240050, ENSG00000240759, ENSG00000240790, ENSG00000241397, ENSG00000241754, ENSG00000242073, ENSG00000243024, ENSG00000243193, ENSG00000244036, ENSG00000244239,
ENSG00000244286, ENSG00000244541, ENSG00000244573, ENSG00000244619, ENSG00000244627, ENSG00000244879, ENSG00000245059, ENSG00000245694, ENSG00000245768, ENSG00000245904, ENSG00000245958, ENSG00000246560, ENSG00000246982, ENSG00000247199, ENSG00000248092, ENSG00000248235, ENSG00000248343, ENSG00000249096, ENSG00000249112, ENSG00000249116, ENSG00000249307, ENSG00000249330, ENSG00000249494, ENSG00000249522, ENSG00000249572,
ENSG00000249606, ENSG00000249721, ENSG00000249776, ENSG00000250045, ENSG00000250258, ENSG00000250313, ENSG00000250600, ENSG00000250622, ENSG00000250891, ENSG00000251131, ENSG00000251396, ENSG00000251516, ENSG00000251569, ENSG00000253225, ENSG00000253232, ENSG00000253330, ENSG00000253549, ENSG00000253553, ENSG00000253603, ENSG00000253695, ENSG00000253720, ENSG00000253784, ENSG00000253879, ENSG00000253887, ENSG00000254010,
ENSG00000254262, ENSG00000254286, ENSG00000254456, ENSG00000254489, ENSG00000254552, ENSG00000254678, ENSG00000254762, ENSG00000254791, ENSG00000254842, ENSG00000254860, ENSG00000254883, ENSG00000254929, ENSG00000255073, ENSG00000255104, ENSG00000255139, ENSG00000255220, ENSG00000255226, ENSG00000255234, ENSG00000255308, ENSG00000255430, ENSG00000255471, ENSG00000255508, ENSG00000255517, ENSG00000255563, ENSG00000256073,
ENSG00000256206, ENSG00000256566, ENSG00000256632, ENSG00000256681, ENSG00000256825, ENSG00000256950, ENSG00000256966, ENSG00000257155, ENSG00000257191, ENSG00000257341, ENSG00000257767, ENSG00000257900, ENSG00000258017, ENSG00000258086, ENSG00000258114, ENSG00000258285, ENSG00000258311, ENSG00000258325, ENSG00000258457, ENSG00000258461, ENSG00000258704, ENSG00000258777, ENSG00000258790, ENSG00000259066, ENSG00000259132,
ENSG00000259164, ENSG00000259238, ENSG00000259288, ENSG00000259319, ENSG00000259370, ENSG00000259372, ENSG00000259380, ENSG00000259467, ENSG00000259475, ENSG00000259572, ENSG00000259630, ENSG00000259664, ENSG00000259675, ENSG00000259687, ENSG00000259695, ENSG00000259815, ENSG00000259943, ENSG00000260219, ENSG00000260352, ENSG00000260404, ENSG00000260475, ENSG00000260572, ENSG00000260608, ENSG00000260795, ENSG00000260927,
ENSG00000261029, ENSG00000261147, ENSG00000261151, ENSG00000261420, ENSG00000261423, ENSG00000261459, ENSG00000261487, ENSG00000261604, ENSG00000261606, ENSG00000261717, ENSG00000261832, ENSG00000262099, ENSG00000262141, ENSG00000262294, ENSG00000262304, ENSG00000262481, ENSG00000262539, ENSG00000262587, ENSG00000262660, ENSG00000262728, ENSG00000263017, ENSG00000263020, ENSG00000263212, ENSG00000263620, ENSG00000263709,
ENSG00000263781, ENSG00000263809, ENSG00000264070, ENSG00000264187, ENSG00000264538, ENSG00000264772, ENSG00000264920, ENSG00000265008, ENSG00000265888, ENSG00000265907, ENSG00000266283, ENSG00000266304, ENSG00000266441, ENSG00000266929, ENSG00000267001, ENSG00000267002, ENSG00000267059, ENSG00000267140, ENSG00000267188, ENSG00000267239, ENSG00000267280, ENSG00000267282, ENSG00000267314, ENSG00000267325, ENSG00000267340,
ENSG00000267426, ENSG00000267676, ENSG00000267699, ENSG00000267740, ENSG00000267751, ENSG00000267858, ENSG00000268364, ENSG00000268400, ENSG00000268744, ENSG00000268750, ENSG00000268784, ENSG00000268858, ENSG00000269026, ENSG00000269038, ENSG00000269172, ENSG00000269388, ENSG00000269476, ENSG00000269590, ENSG00000269711, ENSG00000269859, ENSG00000270024, ENSG00000270136, ENSG00000270177, ENSG00000270316, ENSG00000270562,
ENSG00000270604, ENSG00000270682, ENSG00000271002, ENSG00000271014, ENSG00000271040, ENSG00000271064, ENSG00000271200, ENSG00000271278, ENSG00000271362, ENSG00000271421, ENSG00000271741, ENSG00000271784, ENSG00000271853, ENSG00000271888, ENSG00000272081, ENSG00000272086, ENSG00000272104, ENSG00000272192, ENSG00000272269, ENSG00000272273, ENSG00000272384, ENSG00000272476, ENSG00000272556, ENSG00000272562, ENSG00000272645,
ENSG00000272662, ENSG00000272677, ENSG00000272679, ENSG00000272692, ENSG00000272752, ENSG00000272772, ENSG00000272888, ENSG00000272896, ENSG00000273004, ENSG00000273217, ENSG00000273249, ENSG00000273269, ENSG00000273340, ENSG00000273345, ENSG00000273432, ENSG00000273472, ENSG00000273571, ENSG00000273596, ENSG00000273674, ENSG00000273734, ENSG00000274760, ENSG00000275198, ENSG00000275359, ENSG00000275674, ENSG00000276105,
ENSG00000276302, ENSG00000276784, ENSG00000277142, ENSG00000277583, ENSG00000277599, ENSG00000277602, ENSG00000277830, ENSG00000278050, ENSG00000278144, ENSG00000278215, ENSG00000278513, ENSG00000278842, ENSG00000278864, ENSG00000278886, ENSG00000278952, ENSG00000278999, ENSG00000279010, ENSG00000279096, ENSG00000279114, ENSG00000279198, ENSG00000279243, ENSG00000279257, ENSG00000279259, ENSG00000279295, ENSG00000279319,
ENSG00000279322, ENSG00000279362, ENSG00000279365, ENSG00000279372, ENSG00000279407, ENSG00000279423, ENSG00000279539, ENSG00000279584, ENSG00000279602, ENSG00000279613, ENSG00000279619, ENSG00000279689, ENSG00000279691, ENSG00000279692, ENSG00000279879, ENSG00000279886, ENSG00000279901, ENSG00000279956, ENSG00000279965, ENSG00000279976, ENSG00000280129, ENSG00000280132, ENSG00000280138, ENSG00000280139, ENSG00000280152,
ENSG00000280154, ENSG00000280158, ENSG00000280186, ENSG00000280211, ENSG00000280302, ENSG00000280331, ENSG00000280367, ENSG00000280397, ENSG00000280417, ENSG00000280454, ENSG00000280671, ENSG00000280717, ENSG00000280893, ENSG00000281311, ENSG00000281501, ENSG00000282836, ENSG00000282897, ENSG00000283186, ENSG00000283208, ENSG00000283228, ENSG00000283321, ENSG00000283352, ENSG00000283460, ENSG00000283485, ENSG00000283563,
ENSG00000283580, ENSG00000283619, ENTPD1-AS1, ENTPD3-AS1, ENTPD6, ENTREP1, ENY2, EOLA1, EOLA1-DT, EPAS1, EPB41L1, EPB41L4A, EPB41L4A-DT, EPB41L5, EPC1, EPC1-AS1, EPCIP-AS1, EPG5, EPHA2, EPHA4, EPHA5, EPHA5-AS1, EPHB2, EPHB3, EPRS1,
EPS15, EPS8, ERAP1, ERBB2, ERBB3, ERBIN, ERC1, ERCC1, ERCC5, ERF, ERGIC1, ERH, ERI2, ERICH1, ERLIN2, ERMAP, ERP29, ERP44, ERVK3-1, ESR2, ESRRA, ESRRG, ESYT1, ESYT2, ETFA,
ETFBKMT, ETFDH, ETNK1-DT, ETV1, ETV4, EVA1C, EVI5L, EWSR1, EXD1, EXO1, EXOC4, EXOC5, EXOC8, EXOG, EXOSC3, EXOSC9, EXPH5, EXT2, EXTL1, EXTL3, EYA1, EZR, EZR-AS1, F5, FAAP20,
FAAP24, FABP3, FABP5P5, FADS1, FADS2, FAF1, FAF2, FAHD1, FAIM, FAM117A, FAM117B, FAM133A, FAM13C, FAM151B-DT, FAM168A, FAM174B, FAM216A, FAM218A, FAM219B, FAM222A-AS1, FAM227A, FAM227B, FAM228B, FAM229B, FAM32A,
FAM3A, FAM53B, FAM76B, FAM78A, FAM81A, FAM86DP, FAM8A1, FAN1, FANCA, FANCB, FAR2-AS1, FARS2, FASTKD4, FAT1, FBH1, FBRS, FBXL14, FBXL17, FBXL19, FBXL19-AS1, FBXL2, FBXL3, FBXL5, FBXL6, FBXL7,
FBXL8, FBXL9P, FBXO11, FBXO15, FBXO27, FBXO31, FBXO32, FBXO33, FBXO34, FBXO34-AS1, FBXO36, FBXO38, FBXO42, FBXO46, FBXO48, FBXO8, FBXW11, FBXW8, FCHO2, FCRLB, FCSK, FDFT1, FDPS, FEM1A, FEM1B,
FEN1, FER, FER1L6-AS1, FERMT2, FERRY3, FEZ2, FEZF1-AS1, FGD5-AS1, FGD6, FGF1, FGF5, FGFBP3, FGFR1, FGFR4, FHAD1, FHIP1A, FHL2, FHOD3, FILIP1, FIP1L1, FITM1, FIZ1, FKBP14, FLCN, FLI1,
FLJ13224, FLJ33534, FLJ42393, FLJ46284, FLNC, FLNC-AS1, FLOT1, FLVCR1, FMC1, FMC1-LUC7L2, FMNL2, FMO4, FNBP1L, FNBP4, FNDC3B, FNIP1, FNIP2, FNTA, FNTB, FOS, FOXA3, FOXJ3, FOXK2, FOXL1, FOXO1,
FOXP1, FOXP2, FOXQ1, FOXRED2, FPGS, FRG1, FRG1CP, FRMD4B, FRMD5, FRMD8, FRMPD2, FRS3, FRY, FSBP, FSCN1, FSD2, FSHR, FSTL1, FSTL5, FTO, FTSJ3, FTX, FUBP1, FUZ, FXYD1,
FXYD6, FYN, FZD1, FZD8, FZR1, G0S2, G3BP1, GAB3, GABARAP, GABARAPL1, GABARAPL2, GABPA, GABPB1, GABPB2, GABRA1, GABRA2, GABRA4, GADD45B, GAL3ST3, GALK2, GALM, GALNT10, GALNT15, GALNT16, GAN,
GANC, GARNL3, GART, GAS2, GAS6, GASK1B, GATA4, GATA6, GATA6-AS1, GATAD2A, GATAD2B, GATB, GBA1, GBE1, GC, GCDH, GCH1, GCHFR, GCLM, GCNT2, GCOM1, GDF15, GDF9, GDI1, GDPD1,
GEMIN5, GET4, GFI1B, GFM1, GFM2, GFOD2, GFPT1, GGA1, GGCX, GGH, GGT7, GID4, GIGYF2, GIN1, GIPC2, GIT2, GJA1, GJA3, GJA5, GJC1, GLIS2-AS1, GLS, GLT8D2, GLUD1, GLUD1P3,
GLYCTK, GMFB, GMFG, GMNC, GMPPA, GMPR2, GNA11, GNA12, GNAI1, GNAI2, GNAO1, GNAQ, GNAS, GNE, GNG10, GNL1, GNL3L, GNPDA1, GNPDA2, GNS, GOLGA4, GOLGA8A, GOLIM4, GOLM2, GOLPH3L,
GON7, GPALPP1, GPANK1, GPAT4, GPATCH2, GPBAR1, GPBP1, GPC1, GPC1-AS1, GPCPD1, GPD2, GPHN, GPI, GPN3, GPR108, GPR137C, GPR161, GPR183, GPRC5C, GPSM1, GPT2, GPX3, GRB10, GRB2, GRK4,
GRK5-AS1, GRK6, GRM7-AS3, GRN, GRPEL1, GS1-204I12.4, GSE1, GSK3A, GSK3B-DT, GSN, GSN-AS1, GSPT1, GSR, GSTA4, GSTM4, GSTO1, GSTP1, GSTT4, GTF2B, GTF2F1, GTF2H1, GTF2H3, GTF2H4, GTF2I, GTF2I-AS1,
GTF2IP12, GTF2IP9, GTF2IRD1P1, GTF3A, GTF3C2, GTF3C2-AS2, GTF3C3, GTF3C5, GTPBP1, GTPBP2, GTPBP3, GTPBP8, GUCD1, GUCY1A1, GUK1, GUSB, GUSBP1, GXYLT2, GYG1, GYS1, H1-10, H2AC15, H2AC17, H2AC20, H2AC6,
H2AZ1, H2BC15, H2BC21, H2BC26, H3-3A, H3-3B, H3C12, H3C6, H4C1, H4C16, H4C2, H4C3, H4C5, H4C6, H4C8, HACD1, HACD2, HACD3, HACL1, HACL2, HADHA, HAGH, HAND2, HAND2-AS1, HAPSTR1,
HASPIN, HAUS8, HAX1, HBEGF, HBP1, HCFC1, HCFC1R1, HCFC2, HCG18, HCG20, HCG22, HCG27, HCG9, HDAC11, HDAC11-AS1, HDAC2, HDAC4, HDAC4-AS1, HDAC5, HDAC7, HDAC9, HDGF, HDGFL2, HDHD2, HDLBP,
HEATR1, HEBP1, HECTD1, HECW2, HEG1, HELQ, HELZ, HEPH, HERC3, HERC4, HES4, HEXB, HEXIM1, HEXIM2, HEY1, HEY2, HGS, HHAT, HIBCH, HIF1A, HIF1AN, HIF3A, HIKESHI, HIPK1, HIPK1-AS1,
HIPK3, HIRA, HIST1H3B, HIST2H2AA3, HIST2H2AA4, HIVEP1, HIVEP2, HJURP, HK1, HLA-DMA, HLA-F-AS1, HLTF, HMBOX1, HMG20A, HMG20B, HMGB1, HMGB1P23, HMGB2, HMGCR, HMGCS1, HMGN1, HMGN2, HMGN4, HMOX2, HNRNPA3,
HNRNPD, HNRNPDL, HNRNPF, HNRNPH1, HNRNPL, HNRNPLL, HNRNPU, HNRNPUL1, HOMER1, HOMER2, HOMEZ, HOOK1, HOOK2, HOTAIRM1, HOXA1, HOXA13, HOXB-AS1, HOXB2, HOXD11, HPGD, HPS1, HPS4, HPS5, HRAT17, HRC,
HRG, HRGP2, HROB, HS1BP3, HS3ST5, HSD11B1-AS1, HSD11B1L, HSD17B12, HSD17B6, HSD52, HSDL2, HSF1, HSP90AB1, HSP90B1, HSPA1A, HSPA1B, HSPA1L, HSPA4, HSPA8, HSPA9, HSPB1, HSPB2, HSPB3, HSPB6, HSPB7,
HSPB8, HSPB8-AS1, HSPBAP1, HSPBP1, HSPD1, HSPE1, HSPE1-MOB4, HSPH1, HTR3A, HTR5A, HTR7P1, HTT, HTT-AS, HUWE1, HYCC2, HYLS1, ICA1L, ICE1, ID1, ID2, ID3, ID4, IDH3A, IDI1, IER2
